Gene list: HSQ-89
Species: Homo sapiens
Database: Enrichr library DepMap CRISPR GeneDependency CellLines 2023
Set type: genes whose CRISPR knockout reduces the fitness of a cancer cell line
Resource: https://depmap.org/

Genes (532):
GET4, MTIF2, MRPS18B, EXTL3, MT2A, DCPS, CMTR2, CCDC12, SEC23B, KGD4, DCTN1, IBA57, ATP5PO, VPS52, WARS2, UBAP2L, PDCL3, PTBP1, VCL, C9orf78, TBC1D28, RANBP1, SLC4A7, KPNA2, SEC31A,
NDUFS7, MRPL11, SLC33A1, MED15, HEXIM1, LST1, MRPL58, DARS2, EMC1, NDUFB8, RAB10, NDUFB4, EIF5AL1, LARP7, MRPL16, COQ2, EXT1, MTR, NDUFA10, SLC25A51, GTPBP3, TEDC1, MTFMT, MRPL15, PMM2,
RPRD2, CDC25A, TIMMDC1, CLPB, STK11, ADAT3, AKIRIN1, TPRKB, AASDHPPT, MRPL48, PRUNE1, HOXD13, MRPL12, MRPS6, NCOA4, FASN, TEFM, METTL1, MRPL18, PDS5A, ZSWIM8, MRPL46, PET100, IDH3A, RNASEH2C,
FCHO2, CXXC1, GATB, TSPYL5, SPATA31A7, KDM8, TOX4, MYBL2, SLX9, UBR5, MRPL2, MRPS31, CARS2, MRPS27, CEP97, TRMT6, BARD1, GADD45GIP1, TADA2B, RPUSD4, MTO1, RFC1, CCND3, NDUFAF5, MRPL22,
COX14, C19orf25, ATP5PF, INTS14, PRKRIP1, LRRC37A2, GET1, GOLT1B, COX6B1, XRCC2, NDUFV2, MRE11, TMEM208, MRM3, CHD8, EHMT2, PYURF, NUP42, SCAF1, MED25, ALAD, SAP130, HSD17B10, NDUFV1, MED10,
CYC1, SDHAF1, RUNX2, C18ORF21, ZBTB7A, ZNF593, NUTM2A, UBE2V1, VMA21, OR7G2, CNN2, CTNNB1, MRPL20, NME6, AP1G1, NDUFA6, PHF12, NOSIP, TRUB2, UQCC2, NOA1, MRPL44, SLC38A2, CD2BP2, MTIF3,
CWC25, SSR2, SHMT2, RBFA, UNC50, RBM12, MTHFD1, TEN1, MRPL17, CCDC144A, COX15, MED7, CCDC25, MIPEP, GTPBP8, TMEM167A, HNRNPA1L2, MRPL23, NFU1, HMGN1, STXBP3, TSC22D2, TMEM11, TPK1, COX10,
COG6, NDUFB5, COX4I1, EARS2, PUS1, MRPL14, SSBP1, UQCR10, GPI, NUBPL, MSL1, RMI2, ACACA, NSRP1, POLG, PDSS1, MAPRE1, HIGD2A, STARD7, RNASEH2A, CKS2, MRPS33, FARS2, MRPL24, RARS2,
UMPS, MIX23, CROCC, INTS15, NUP37, SDHA, NDUFA8, AIFM1, ATP23, RCC1L, GOLGA8R, PGLS, TSFM, TCF7L2, FLII, DLD, NDUFA9, ABHD11, TRIT1, NDUFB6, RFK, ICE2, PTAR1, LAMTOR4, ALDOC,
MRPL13, ATP5ME, QRSL1, MED19, GRSF1, DDN, SLC20A1, TSC2, PTDSS1, MRPS18C, HARS2, RPIA, FGFR1, COX19, CFAP144, NDUFAF4, PET117, NDUFB11, SRRD, CASZ1, COA7, HEMK2, UXS1, MRPL9, EPC2,
DNAJB6, SCAF8, ADSS2, HUS1, LIAS, SULT1A1, UAP1, SCYL1, MRPS9, ATXN10, ATIC, GFM1, ADH5, SAMD4B, FDX1, NDUFA2, ABHD17A, CTDNEP1, UBB, RAB6A, TACC3, LGALS9, COG4, CAMLG, MCMBP,
EIF4H, FPGS, NDUFAF6, TCERG1, OR6C6, RTRAF, SLC25A19, SOX2, NDUFA13, LARS2, TLE3, NFE2L2, NDUFS1, SUZ12, EDC4, PDSS2, SIN3B, EMC6, POLR3D, AARS2, CIRSR, PABIR1, COX8A, DHX30, PTTG1,
SLC25A5, GTPBP10, KRTAP5-3, MRPL52, PRORP, DPH2, MIOS, ADPGK, CEP135, SPICE1, CHTF18, PFAS, NDUFB2, MRPL47, BAP1, NR2C2AP, MMACHC, NDUFAF7, TOMM70, COX6C, TMX2, ECSIT, CHCHD3, COA6, MBNL1,
DPH6, EXT2, PYM1, DHODH, CBFB, MED24, DLST, DDX28, NACA2, TRMT61A, FAM50A, POLG2, BCS1L, CIT, HNRNPA2B1, FANCM, SREK1, TUBD1, HNRNPA1, GFM2, MRPS2, NSMCE1, COASY, RAB7A, MED16,
CNTNAP3B, TMEM242, CABIN1, DDA1, RAB18, MRPS17, ISYNA1, ATP5MC2, MRPS26, ELOA, ATP5MG, COX18, SNRPA, INS, PPIH, MRPS25, COG7, SDHAF2, DSCC1, OXSM, METTL17, PCYT2, YIPF5, TAPT1, INTS13,
NDUFA1, HK2, POM121, TRIM28, SREK1IP1, DNLZ, PCM1, COA3, HSF1, NDUFC1, CAND1, FASTKD4, ABCD4, MTRF1L, POLR2M, ISCA1, TRIM43, CD320, TUFM, ENO1, JMJD6, STEAP2, BRAT1, RBM33, SLX4,
HCCS, SREBF1, ATPAF2, PPA2, GART, COA5, UBE2H, SPMAP1, FDFT1, PRDM10, SLC25A26, AQP7, TWNK, DCAF15, COX16, FAAP24, RAD51B, YME1L1, MRPL50, WDR26, RNF168, UQCRQ, IMPDH2, CPOX, VPS16,
SETD1B, BOLA3, H3-3B, FBXO11, TKT, NDE1, HNRNPF, MRPL28, DICER1, ITPK1, MRPL19, MRPL54, PPCDC, SMARCD1, CUL2, RTN4IP1, MRPS28, USE1, COX11, ALG10B, AURKAIP1, VPS29, NARS2, AMELX, SLIRP,
GOLGA8N, SMARCA2, FOXRED1, NDUFS2, NASP, CDH1, RPRD1B, ZNF143, POTEF, STX4, IREB2, MRM2, NUP35, CDK6, STRIP1, KMT2D, TAFAZZIN, ERAL1, SCO1, TNPO1, NDUFAF3, ACSL3, COQ7, MRPL3, SPAG5,
TRMT10C, TDP2, PGP, DPY30, COMMD3, FH, COXFA4, AHCYL1, VEZT, WAC, GLRX5, UQCRB, COX5B, IMMT, SMS, FOXA2, BCL9L, NSUN4, UBALD2, LIG3, SPRING1, CHTF8, GCSH, MRPS35, RASA4,
PTP4A2, TAF5L, PMVK, C1QBP, DMAC1, MRPL51, GATC, CAD, WDR4, GJA3, MRPS7, ANKRD49, TFB1M, HNRNPD, H2AC7, TRIR, LEMD2, PTCD1, PI4KB, WDR59, ACAD9, MALL, ZNF91, PARS2, EMC4,
TWF1, SLC2A1, TIMM8A, BRCA1, CEPT1, PPCS, SDHB
